# VEGFA Low Expression Level in Chronic Bronchitis

Organism: Homo sapiens
Source: Enrichr library Elsevier Pathway Collection
Set type: genes taking part in a curated pathway
Resource: http://www.transgene.ru/disease-pathways/

Genes (13):
- SRC (SRC proto-oncogene, non-receptor tyrosine kinase)
- CCND1 (cyclin D1)
- MAP2K2 (mitogen-activated protein kinase kinase 2)
- MAP2K1 (mitogen-activated protein kinase kinase 1)
- VEGFA (vascular endothelial growth factor A)
- FOS (Fos proto-oncogene, AP-1 transcription factor subunit)
- PLCG1 (phospholipase C gamma 1)
- JUN (Jun proto-oncogene, AP-1 transcription factor subunit)
- MAPK3 (mitogen-activated protein kinase 3)
- MAPK1 (mitogen-activated protein kinase 1)
- FLT1 (fms related receptor tyrosine kinase 1)
- KDR (kinase insert domain receptor)
- RAF1 (Raf-1 proto-oncogene, serine/threonine kinase)
